# Latent autoimmune diabetes mellitus in adult

Organism: Homo sapiens
Source: DisGeNET, all sources
Class: Disease or Syndrome

Score below 0.1, mostly text-mined (49):
GAD1 CTLA4 HLA-DRB1 TCF7L2 GAD2 HLA-DQB1 DPP4 RBM45 HLA-DQA1 INS PTPN22 MICA IFNG IL10 FOXP3 SLC30A8 LINC01193 SUMO4 CREBBP CSN2 DNMT3B GCG GEM HLA-B HLA-C
HLA-DOA IL2RA IL6 IL15 IL17A IL18 ISG20 KIR3DL1 NFKBIA RORC TSPAN7 TSPAN8 TNF TNFRSF1A VDR KDM4C TBX21 SOST SLC30A10 WDR11 ZMIZ1 FTO SUV39H2 INSM2

UMLS: C1960272
